Transcription factor: ZNF821 (zinc finger protein 821)
Species: Homo sapiens
Database: ChEA3 tissue library, lymphatic
Content: genes co-expressed with the factor in samples of this tissue

Co-expressed genes (300):
GAPT, ING1, ZNF296, REM2, ZBTB7A, PTPRJ, CNR2, UIMC1, FAABTP, ARHGAP24, AC007040.11, PRKCB, EMC3-AS1, EXD1, MTCO1P2, RP11-514O12.4, PMS2P1, DTNBP1, ASB1, DORIP1, C1orf52, RP11-876N24.1, PRSS27, KLHL36, SETP5,
NIF3L1, RP11-212P7.1, EFL1P1, CD79B, AC069368.3, ZNF395, TLR6, TMEM170B, AC006014.8, RINL, DDX27, PANK2, EWSR1, PPP1R14D, SOX11, NOL9, ASB18, LPGAT1, BTK, PDCD4, TGIF2, PLEKHA3P1, CAMK1D, SMIM14, RILPL2,
HMGN1P37, DSTYK, CCDC27, KLHL2P1, RASSF2, WIPI2, TP53I11, NUS1P1, GPR157, ZNF804A, ZNF554, DKC1, ASPDH, RPS7P11, PDCD7, RP11-756G12.1, SEC63P2, FTH1P2, IL6R, DUSP22, PPP1R17, ZNF197, RP11-310H4.6, TLR10, EEF1A1P5,
OR4C2P, CRIPTOP6, MAGED4, SPAG1, RNGTT, OR51A3P, AC007229.3, AGBL3, LIPT1, DNAJC14, PGPEP1, RPL21, POU2F2, MYCBPAP, RP11-330H6.5, RPL21P129, PWWP2A, CUL3, PHACTR1, RPL18AP3, RP11-552J9.9, DENND5B, RPL12P26, PROCA1, AC092578.1,
SMYD4, CHD7, FOXO1, LYN, SUDS3, CCDC42, LTO1, TMEM107, CLECL1, ANKRD34A, RACK1, NCF1B, EEF1B2, RALGPS2, STK40, MTHFR, LY86, RPL7P43, SPDYA, ZFP14, DNMT3A, MCEMP1, TREML2, PAFAH1B1, HRH4,
NPM1P14, FLOT2, FOXK1, HNRNPUL2, FSD2, RP11-488C13.1, ZBTB39, G6PC2, TLR7, PRMT3, RP11-619A10.1, QRSL1, HSFY4P, CAMKK1, PLPP2, MEPCE, STAG3L1, NPM1P28, RP11-200A13.1, PNPT1P2, KRT8P48, RPL7P32, DAPP1, RPL26P31, XXBAC-BCX360G3.2,
XXBAC-BPG554J19.2, MXRA5Y, TCEA1P4, BANK1, RP11-305B6.1, WIZP1, HNRNPA3P4, WDR37, XXBAC-BPG541D20.6, TAGLN2P1, IL5RA, SP140, CFAP157, MSS51, MTND5P24, RUFY1, APH1B, SERF1A, RPL22, RP4-778K6.1, ERP29, RP11-39C10.1, RP11-438L7.3, BCL11A, DOK7,
AC005488.11, STK17A, RPL12P16, MTCYBP12, MFHAS1, FAM177B, TASL, EIF4HP1, RPL23AP7, AEBP2, TESMIN, TAF15, CYP2R1, ABC13-47656900H15.1, RANBP1, CCDC191, MED18, SNN, FCMR, RBMY2OP, RAB1C, CLUHP1, RP11-613F7.1, ZNF716, SMARCB1,
UTP6, ATXN7L2, RP11-104G3.7, RP11-287F9.1, GPCPD1, RP11-177C12.1, ANKRD33B, RP3-347M6.1, RAB28P3, TBL1X, WNT3, RP11-566H16.1, RP3-364H10.1, AC009480.4, FABP5P14, CTC1, BCL7B, SYS1-DBNDD2, EPM2A, RP11-471G13.5, ABCD1P4, UBE4B, CARD11, SNX29P1, SWAP70,
ARHGEF18, CDC5L, ZNF563, SURF6, CHST11, RP11-341G2.3, CTD-2554C21.1, DCK, NAAA, IGKV2-36, MTND5P21, ARHGAP25, SMIM20, LITAF, RP11-1029F8.1, CCDC74BP1, NSMCE3, AC004074.4, GRK2, ZGPAT, PAX5, RP11-1058G23.1, RP11-648O15.1, RBM17, MPHOSPH8,
SAP30L, RBMY2QP, CXCR5, AC004980.7, TRO, ZNF101, CHMP7, GNL1, PGPEP1L, OR52B3P, ZNF658B, RP11-113D6.3, ATP8A2P2, RP11-290L1.4, ING2, SNURF, IL24, OR8J2, BOD1L1, FAM81A, KLHL14, GTF2E2, RPL7P1, PLPPR3, RP11-318A15.7,
MANBA, NCF1C, C22orf46P, ZBTB1, KRT8P27, CCDC34P1, CTD-2006C1.13, RPL7P9, OR6C66P, KRTAP16-1, LIPN, ERVFRD-3, MICC, TMEM213, AC011998.2, RNF39, LL22NC03-22A12.9, NAA50, NPM1P25, LUZP4P1, NPM1P27, PCMTD1P7, COX7C, CD22, PTAFR
